GO term: chromosome, telomeric repeat region
Species: Arabidopsis thaliana
Database: Gene Ontology annotations
Description: A complex of DNA and protein that seals the end of a chromosome. The telomeric repeat DNA consists of simple tandemly repeated sequences specific for each species. Typically one strand is G-rich and the other C-rich. The G-rich strand forms a 3'-terminal overhang, the length of which varies with species. The single strand overhang is bound by a variety of proteins, including telomere capping proteins that bind to the single-stranded DNA and seal the telomeric loop.
Identifier: GO:0140445
Parent terms: is a chromosome, telomeric region
Child terms with annotated genes: telomere cap complex (4)
Aspect: cellular component
Evidence codes: IBA biological aspect of ancestor

Genes annotated directly (2):
- ATRAD17 (RADIATION SENSITIVE 17): is active in, IBA
- AT1G77620 (P-loop containing nucleoside triphosphate hydrolases superfamily protein): is active in, IBA

Further genes annotated to more specific terms (4):
- AtPOT1a (Nucleic acid-binding, OB-fold-like protein)
- AtPOT1b (Nucleic acid-binding, OB-fold-like protein)
- CTC1 (conserved telomere maintenance component 1)
- MDO1 (telomere-capping, CST complex subunit)
